# Thrombocytopenia 2

Organism: Homo sapiens
Source: Enrichr library Rare Diseases AutoRIF ARCHS4 Predictions
Set type: genes associated with a disease
Resource: https://amp.pharm.mssm.edu/geneshot/

Genes (200):
ABCC1, ABL1, ACIN1, ACTN1, ACTR2, ADGRA2, AHNAK, AKT1, ANAPC2, ANO6, ANXA11, AP5B1, ARAP1, ARHGAP31, ARHGEF11, ARHGEF2, ATXN2L, ATXN7L3, BCL3, BCL9L, BLTP2, CAPNS1, CDC42BPB, CHD3, CHPF2,
CIC, CICP14, CLASRP, CLCN7, CMTR1, CSNK1G2, CTDSP1, CTDSP2, CYTH1, DCAF15, DENND4B, DENND5A, DNASE1L1, DNM2, DYSF, ECE1, EHBP1L1, EHD2, ELF4, ELL, EML3, ENG, EPAS1, ERF, ESYT2,
FAM120A, FBRS, FHOD1, FLII, FLNA, FOSL2, FURIN, GAK, GNAI2, GRK2, HDAC7, HNRNPUL1, HTT, IGF2R, INF2, INPPL1, INTS1, ISY1-RAB43, KDM2A, KDM5C, KHNYN, KLF13, LAMB2, LAMP1, LASP1,
LATS2, LDB1, LENG8, LRP1, LRP10, LRRC32, LTBP2, MAFK, MAN2B1, MAP3K3, MAPKAPK2, MBNL1, MCL1, MED13L, MED15, MEF2D, MGAT1, MINK1, MLLT6, MMP14, MPRIP, MRC2, MSN, MTPN, MYH9,
MYO18A, MYO9B, NBEAL2, NCOR2, NDST1, NFE2L1, NOP9, NOTCH1, NOTCH2, NUCB1, NUMA1, OGFR, PACS1, PACSIN2, PALM2AKAP2, PBX2, PHRF1, PICALM, PIEZO1, PKD1P1, PKN1, PLEKHM2, PLXNB2, PLXND1, PNPLA6,
PPP1R12C, PPP1R18, PPP1R9B, PPP6R1, PRKACA, PRRC2A, PXN, RAB35, RAPGEF1, RARA, RASA3, REXO1, RP11-958N24.1, RXRA, SBF1, SBNO2, SCAF1, SDF4, SEC16A, SEC61A1, SELENON, SEPTIN9, SF1, SH3BP5L, SIRPA,
SKI, SLC12A4, SLC38A10, SP1, SRCAP, SRRM2, STAT3, STAT5B, STAT6, STIM1, STK40, SUN2, SUPT6H, SZRD1, TAOK2, TBC1D2B, TEP1, TFE3, TGFB1, TGFBR2, TGOLN2, TIMP2, TLN1, TMBIM1, TMEM127,
TMEM259, TNFRSF1A, TNIP1, TNRC18, TPM4, TRAPPC10, TRIM25, TRIM8, TRIP12, TYK2, UBR4, UPF1, USP19, VASP, WDR1, WDR81, WDTC1, XAB2, ZC3H7B, ZDHHC5, ZNF592, ZNF710, ZNF865, ZSWIM8, ZYX
